Organism: Homo sapiens
Source: DGIdb

Targets (4):
- CYP1A2 (cytochrome P450 family 1 subfamily A member 2): DTC
- CYP2C19 (cytochrome P450 family 2 subfamily C member 19): DTC
- CYP2C9 (cytochrome P450 family 2 subfamily C member 9): DTC
- CYP3A4 (cytochrome P450 family 3 subfamily A member 4): DTC

Compound: DIHYDROCAPSAICIN
